Transcription factor: CDX2 (caudal type homeobox 2)
Species: Homo sapiens
Database: ChEA3 tissue library, endocrine glands
Content: genes co-expressed with the factor in samples of this tissue

Co-expressed genes (300):
IZUMO3, CTB-60E11.11, MTCO1P20, RP11-163O19.10, RPL36P20, MTND6P12, RP11-216M21.9, AC073072.6, RPSAP71, RP11-753E22.3, RP5-1052M9.1, RP11-1003J3.1, RP11-622O11.5, OR6C73P, TMIGD1, OR4A4P, GPR148, BPIFB6, RP11-1109M24.15, RBM22P6, RP11-380I10.3, GXYLT1P1, RP11-111A24.2, CTC-512J14.1, VN1R35P,
RAB11AP2, OR51A5P, RSL24D1P9, DEFA6, RP11-401F2.2, OR51N1P, ACTR3BP1, VN1R6P, BOD1P2, RP11-59O2.1, SALL4P2, RP11-216P16.6, CXorf66, FGFR3P6, OR4U1P, RP11-618I10.3, LCE3A, RP11-56P9.11, OR4D11, RP4-581O6.1, COX6CP11, RP11-15D14.1, SLC25A1P4, CTD-2062O1.1, CLUHP1,
RP11-432M8.13, RP11-323C15.1, GLYCAM1, RPL5P21, OR6C75, MTHFD2P4, KRTAP4-1, CTB-88F18.2, RP11-706C16.13, MTND2P39, OC90, RPSAP34, OR6N2, AL357140.1, OR7C2, RBMY2WP, MTND4P28, RP11-200A13.3, OR9K1P, EIF1P5, CTC-320C6.1, NUP210P1, OR4F1P, CDCA4P3, MARK2P11,
PRAC2, RARRES2P10, MTCYBP5, RPS15AP32, SPTLC1P3, SAGE2P, OR5W2, RP11-173M1.3, OR9I2P, OFD1P12Y, RP11-134L4.2, DUX4L4, AC013410.2, RP11-398A8.2, AL031601.5, CTB-113I20.1, OR4A9P, RP11-598O8.1, GLUD1P9, AC008746.10, IL36A, RP11-344G13.2, RP3-407E4.2, XXBAC-BPGBPG24O18.1, EIF4A2P5,
OR51V1, RP11-400G3.3, RP11-925D8.3, SLC25A6P6, MTND2P19, AP003385.2, PRAMEF12, OR2T1, DUSP21, U82671.8, OR8A3P, DEFB121, AP000648.3, RP11-684B20.1, RP11-384D10.1, RP11-583F24.6, ASS1P4, KRTAP4-6, CLPTM1LP1, IL38, TOMM22P6, FAM231C, ANKRD60, IGKV3OR2-5, GSG1L2,
C2orf69P1, KRTAP9-2, CICP2, RP11-40H19.1, OR2T29, RP11-393K12.4, SLC35G4, ARAFP3, OR10A7, RP3-358H7.1, OR3B1P, RP13-177J6.4, DUX4L25, GS1-54N10.1, NDUFA5P7, OR7A18P, OR9G1, RP13-644M16.2, UBQLN1P1, IGLVV-66, RP5-1068H6.1, RP11-305A4.5, RP11-321E2.11, CRPP1, OR1A2,
RP11-72M10.5, RPS4XP23, CENPUP1, SAPCD2P2, RP11-89M20.1, RP11-216P16.7, RP1-276J11.2, ATP6V0E1P4, MRPL20P1, IGHV3-33-2, UGT2A3P7, RP11-702C7.2, RP11-659G9.1, RP11-767C4.1, OR52A1, CEACAMP3, RPL9P15, RP11-361A21.3, FRG2MP, AC011753.6, RP11-322A17.3, MTND4LP20, ST6GALNAC2P1, RP11-351E7.2, AC106901.1,
BOLA2P1, RP11-1137G4.5, RPS10P21, AC016909.2, GRAMD4P5, MARK2P12, CTD-2197M16.1, AC073476.1, KRTAP4-2, C1QL1P1, AC079150.2, RP11-495P10.4, RP11-812E19.12, AE000660.21, AF238378.7, MTCO1P9, APOOP2, RP11-643A5.1, RP11-378N18.1, TAAR5, CYP2A13, RP11-535E8.2, OR4E1, SIGLEC30P, GAPDHP53,
LCE2D, AC245015.1, ECM1P1, RP11-101E19.7, FAM218BP, OR5AP1P, FARSBP1, RP11-449I17.9, RP11-146P2.1, GOLGA6L16P, MSRB1P1, OR6P1, RP11-479A21.1, NPAP1P7, OR5H1, DUX4L20, DUX4L22, DUX4L23, DUX4L24, UBE2V1P6, AC127383.1, RP11-707M1.9, OR4C1P, RP11-416K24.1, RP11-174C7.3,
MRPS21P3, AC073987.2, CYP4F36P, RP11-340M11.1, OR6Q1, AGGF1P4, RP11-502F1.2, RP1-43O17.2, CTD-2613O8.1, RP11-795A2.2, TPRX2, MTCO2P5, AC226150.3, GS1-594A7.5, OR5H7P, MKNK2P1, RP11-157E21.3, OR6K3, RP11-506B6.5, CTD-2526L21.2, AC037482.2, OR5F2P, MRM3P1, RP5-1193P9.2, RP11-121C1.1,
CTD-3105H18.5, AC007064.22, RP3-474G15.1, DNM1P17, KRTAP24-1, AC009237.4, CTD-2579N5.4, KRTAP25-1, RP11-812E19.5, LYZL6, OR7E155P, DUX4L13, UGT2B29P, OR4N5, RNF138P2, RP11-419M24.2, IFNA2, AGGF1P6, KRTAP10-12, RP11-666A8.11, RP11-468N14.10, TRIM53CP, OR6N1, GLYATL3, OR1X1P,
RP11-408E5.6, MESTP2, OR2T5, AC012075.1, OR11H2, MRGPRX4, RP11-775A1.2, MTCO1P54, RP1-215K18.4, OR52J2P, C2orf69P4, OR5AL1, SERPINB8P1, IFNA11P, KRTAP4-3, RP11-218D6.3, OR5AP2, OR51A9P, RP11-104D21.2, GAGE12B, TBL1YP1, OR7A10, MTCO3P5, LACTBL1, RP11-486M3.2
